Gene list: KYM-1
Species: Homo sapiens
Database: Harmonizome dataset Sanger Dependency Map Cancer Cell Line Proteomics
Description: cell line derived from Rhabdomyosarcoma Tumour (Cell Model Passports, SIDM00552)
Link: https://cellmodelpassports.sanger.ac.uk/passports/SIDM00552
Set type: cell line
Association: gene-cell line associations by differential expression of genes across cell lines
Measurement: protein expression by mass spectrometry

Higher abundance (100):
ABAT, AGFG2, ALDH1A1, ASB2, ATP2B1, BCL2L13, BEND3, BPIFB1, C19orf25, CABP1, CASP1, CCDC50, CETN3, CHMP3, CNOT3, COL11A1, COL1A1, COMMD6, CPSF2, CRABP2, CSTB, CYB5B, EFCAB5, EML4, FABP5,
FBXO2, FHL1, FZD7, GNPNAT1, HERC2, HMGA2, HS2ST1, IPO4, IRF2BPL, ISYNA1, JUN, KLC1, KLF16, KRT75, KTN1, LARP4, LGALS8, LOC100129924, LOC101927523, LONRF2, LOXL3, LRRN4, LUC7L, MALT1, MED30,
MED6, METTL3, MTA1, NEMF, NRBP1, OSBPL9, PCBP3, PEG10, PHF23, PNPLA6, POLR2E, PRMT3, PROCR, PTBP2, PTK7, PTMS, PTS, PWWP2A, QTRT1, RAB6A, RANGAP1, RPS3P1, RPS6KA3, RPUSD2, RXRB,
SBNO1, SERPINB6, SH3GLB1, SLC1A3, SLC5A3, SNRPC, SNRPD3, SPTBN1, STAB1, STX18, SYPL1, TIMELESS, TIMM10, TMX4, TOMM6, TUBB2A, TWF2, UNC5C, VARS2, VCL, WRNIP1, WTAP, ZC3H7B, ZMYND8, ZNF787

Lower abundance (99):
ABCB6, ACO1, ADRM1, AP2S1, ARL14EP, ASPH, ATP2B4, B4GALT1, BID, BLM, BRIX1, CA2, CAB39L, CAPNS2, CCND3, CDS2, CEP131, CHMP1A, CHTOP, CTU2, DAXX, DCUN1D1, DTNBP1, EHD1, EMID1,
EPB41L1, ERI1, FANCI, FGF11, FILIP1L, GNB1L, GOLGA7, GTPBP8, HIP1, HSPA6, HTRA2, ITGA3, KIAA1671, KIN, KLC4, LAMC2, LGMN, LIMD1, LIPA, LOC442389, LRRC34, LSM6, MFAP1, MIF, MMP14,
MMRN1, NCAM1, NDUFB11, NIBAN2, NOTCH4, OSTF1, OVCA2, PABPC3, PCYOX1, PI4K2A, PLSCR3, PTBP3, PTGS2, PTMA, PTPRU, PXMP2, QPCTL, RAB1B, RALY, RBMS2, RBMX, REEP5, RHEB, RHOXF1, RNF168,
RPL28, RPL34, SAP18, SEC62, SETX, SFI1, SFN, SH2D2A, SNAPC4, SPCS3, SSBP1, SVIP, TAGLN2, TECPR2, THEM6, TMCO1, TNC, TRAM1, WAPL, WDR75, WDR91, ZNF229, ZNF248, ZNF622
